Organism: Arabidopsis thaliana
Source: Gene Ontology annotations
Aspect: molecular function
Evidence codes: IBA biological aspect of ancestor; IDA direct assay; IMP mutant phenotype

Genes annotated directly (6):
- AT2G33620 (AT hook motif DNA-binding family protein): enables, IDA PMID:40074748
- AT3G04590 (AT hook motif DNA-binding family protein): enables, IDA PMID:41779129
- AT5G05800 (Myb/SANT-like DNA-binding domain protein): enables, IDA PMID:25707794; IDA PMID:40360515
- CDF1: enables, IDA PMID:28752516; IMP PMID:28752516
- EMB1789 (CCCH-type zinc finger family protein): enables, IBA
- SOB3 (Putative AT-hook DNA-binding family protein): enables, IDA PMID:41779129

GO term: DNA-binding transcription repressor activity, RNA polymerase II-specific
A DNA-binding transcription factor activity that represses or decreases the transcription of specific gene sets transcribed by RNA polymerase II.
Identifier: GO:0001227
Synonyms: RNA polymerase II transcription regulatory region sequence-specific DNA binding transcription factor activity involved in negative regulation of transcription; transcriptional repressor activity, RNA polymerase II transcription regulatory region sequence-specific DNA binding
Parent terms: is a DNA-binding transcription factor activity, RNA polymerase II-specific; is a DNA-binding transcription repressor activity
